Organism: Danio rerio
Source: Gene Ontology annotations
Aspect: molecular function
Evidence codes: IEA electronic annotation; IMP mutant phenotype

Genes annotated directly (2):
- dnmt1 (DNA methyltransferase 1): enables, IEA
- dnmt3ba (DNA methyltransferase 3 beta, duplicate a): enables, IMP PMID:15937923

Further genes annotated to more specific terms (4):
- dnmt3aa (DNA methyltransferase 3 alpha a)
- dnmt3ab (DNA methyltransferase 3 alpha b)
- dnmt3bb.2 (DNA methyltransferase 3 beta, tandem duplicate b.2)
- mettl4 (methyltransferase 4, N6-adenosine)

GO term: DNA-methyltransferase activity
Catalysis of the transfer of a methyl group to a DNA molecule.
Identifier: GO:0009008
Synonyms: deoxyribonucleate methylase activity; deoxyribonucleate methyltransferase activity; deoxyribonucleic acid methylase activity; deoxyribonucleic acid methyltransferase activity; DNA methyltransferase activity; DNA transmethylase activity
Parent terms: is a methyltransferase activity; is a catalytic activity, acting on DNA
Child terms with annotated genes: DNA (cytosine-5-)-methyltransferase activity (5); site-specific DNA-methyltransferase (adenine-specific) activity (1)
